Factor: Nfyb (nuclear transcription factor-Y beta)
Species: Mus musculus
Database: ChIP-Atlas target genes
Method: ChIP-seq peaks within 1 kb of the transcription start site, averaged over public experiments; at most 1,000 genes are listed

Genes ranked by mean peak score (999):
Rnf7, Polr3h, Vps26b, Ncapd3, Chlsn, Srm, Maea, Tigd3, Mpzl1, Cyp2u1, Tsacc, Cct3, Txnip, Zfand4, Akap13, Prkaca, Klf6, Recql, Golt1b, Klf11, Tepsin, Ndufaf8, Nol6, Dgcr8, Rpn2,
Mroh8, Rpusd3, Paip2b, Dynll1, Nucb2, Zfp119b, Morf4l2, Zfp654, Cggbp1, Sdf2l1, Cdkn2d, Slc25a3, Wdr3, Plgrkt, Ncapd2, Mrpl51, Anp32e, Zfp119a, Sharpin, Maf1, Lbr, Rrbp1, Wdr62, Traf2, Ppwd1,
Cenpk, Sack1d, Gm5165, Rbm27, Cep192, Gm51425, Ube2c, Srpra, Foxred1, 1810055G02Rik, Samd4b, Gmfg, Sap30l, Slc11a2, Gltp, Ccdc186, Gm45871, Hk2, Fam76a, Iffo1, Ift140, Cramp1, Kif18b, Ttbk2, Npc2,
Isca2, Neurl4, 2810408A11Rik, Rnf181, Tmem184c, Mprip, Ubn1, Glyr1, Trip4, Csnk1g1, Sfxn2, Arl3, Wasf2, Gatad2a, Gan, Canx, Umad1, Rpa3, G3bp1, Herc2, Tesk2, Ttk, Hgs, Arl16, Mcm5,
Tom1, Eif5, Hyou1, Acap2, Cotl1, Mxd4, Jpt2, Golph3l, Mospd3, Cdk5rap3, Get4, Hspa5, Tcf19, Cchcr1, Rrp9, Parp3, Ivd, Ap3m2, Ptbp1, Cnot1, Mmd, Spryd3, Sirt2, Nfkbib, Adissp,
Wdr19, Prps1, Hmg20b, Cnnm2, Fdft1, Anp32a, Lamtor4, Cdk2, Rpl36al, Mgat2, Baz1b, Leng1, Atp5mc1, Akr1e1, Zfp869, Zfp781a, Ccnb2, Hmgcs1, Zfp143, Herpud1, Acyp1, Elovl5, Dolpp1, Ticrr, Zfp964,
Sertad1, Kmt5a, Calr, Mfsd12, Wbp1l, Suz12, Tpcn1, Drc10, Kansl2, Spc25, Rad9a, Rab11b, Pdcd11, Atp5mk, 6430571L13Rik, Rnf13, Pdp2, Fdps, Mrps9, Atxn7l3, Cdk2ap2, Ldlr, Per2, Kif22, Sfxn5,
Fkbp14, Dhodh, Lrif1, Pde6d, Cops7b, Hdac1, Jpt1, Trp53inp1, Tmem9, Fkbp8, Nherf1, Ttc41, Hsp90b1, Os9, Hsd17b12, Nup93, Rcor1, Glrx5, Zswim3, Acot8, Zmym5, Akap8l, Gm10778, Pnkd, Aamp,
Stil, Med13, Ppia, Rnf157, Zfp120, Stt3a, Tspan33, Pimreg, AB010352, Selenoi, Hltf, Lrrc45, Cenpx, Mettl14, Cnpy3, Stat2, Rbbp7, Ubald2, Arid4a, Tprg1l, Mvk, Mmab, Taf13, Agfg2, Trnt1,
Actr2, Sanbr, Bcl2l11, Zfp930, Hnrnpc, Syvn1, Engase, Gatad2b, Hnrnpr, Ggct, Actr1a, Hsf2, Glcci1, Fbxo5, Ift22, Rab3a, Eif4a1, Polr3k, Aktip, Abcf2, Matcap1, Sphk2, Lmbr1l, Rnd1, Plag1,
Cdkn3, Cnbp, Dnajc4, Ankrd39, Actl6a, Tom1l2, Drc3, Sptssa, Tfcp2, Slc38a12, Nat9, Slc4a8, Narf, Lrp8, Chchd2, Tm7sf2, Abhd2, Gm32856, Zfp526, Orc2, Acat2, Psmb3, Actn1, Mob1a, Arl6ip1,
Nucb1, Slc2a8, Zfp687, Ficd, Tprn, Arl4a, Bcas3, Pdpk1, Cnnm3, Clcc1, Tmem97, Tnfaip8l1, Homez, Scly, Qtgal, H2bc24, H2bc23, H2ac24, H2ac23, Rhob, Pmel, Ebag9, Foxo1, Fh1, Amd2,
Amd1, Hmgn5, Rtn4, Got1, Cnot3, Ccnl2, Scoc, Mis12, Derl2, Zbtb8os, Rbbp4, Fam117b, Rcl1, Selenos, Ilf2, Ddost, Tedc1, Sort1, Tecr, Mtfr2, Slc38a10, Mllt1, Creld2, Bahd1, Alg12,
Rere, Pin1, Chka, Zfp691, Pebp1, Cables2, Osbpl2, Sel1l, Larp4b, Rmi2, Tmem218, Klf10, 2610008E11Rik, Polr3gl, Ccnb1, Dusp10, 1700056E22Rik, Trim45, Hmgb1, Mterf2, Fth1, Klhl25, H2ax, Nfatc2ip, Tnrc6b,
Mmut, Cenpq, Tax1bp3, Emc6, Arhgap19, Spdl1, Ruvbl2, Gys1, Ckap2, Ankrd54, Atp5f1b, E2f1, H2bc4, H2ac6, Tgfbr1, Nudt2, Kif24, Ankrd9, Pms2, Aimp2, Eif4g2, Cks2, Ss18l2, Mzt1, Bora,
Swsap1, Elac2, Hmgn2, Isoc2a, Etf1, Ypel2, Atxn3, Cep68, Ap2a1, Dpp9, Kmt2e, Pik3r3, Tent5b, Ing3, Ier5, Far1, Psph, Cct6a, Dda1, Ubald1, Ccdc85c, Ywhaq, Cblb, Ssr3, Etv5,
Elmo2, P4hb, Tcerg1, Ctnnbl1, Eaf2, Katnal2, Flywch1, Xab2, Pet100, Msantd4, Zfp972, Mccc2, Mxd1, Tmem60, Phtf2, Glul, Ppp6r3, Slc25a29, Gng7, Brip1, Slc39a3, Rad54b, Gm6712, Emc2, Gins4,
Stip1, Zfp39, Mtor, Stxbp5, Iqcb1, Dnm2, Cdc20, Ddx39a, Sc5d, Fbh1, Ankrd16, Mrps17, H2-T22, Gm6034, Zfp157, Mbd3, Spc24, Pycr2, Kdm3a, Kif1b, Oard1, Nfya, Rassf7, Nck1, Setdb2,
Gm45935, Cab39l, Slc25a28, Ndufs8, Hnrnpl, Ppp2r5d, Rwdd1, Pgd, Mthfd1, Snupn, Hat1, Mki67, Hmgn1, Oip5, Nusap1, Ect2, Mex3c, Lmln, Lyrm7, Aurkb, Reep6, Pcsk4, Marchf3, Msmo1, Dazap2,
Tmem165, Gm33989, Mdm2, Sars2, Pgp, Mrps12, Osbpl9, Tbc1d10a, Pacsin2, Wwp1, Hes6, D3Ertd751e, Lgmn, Fam117a, Aspm, Timm50, Slc30a6, Fkbp5, Tatdn2, Sptlc2, Mtmr4, Dcp2, Pif1, Nufip1, Gpalpp1,
Sun1, Fam174c, Atad2, Copz1, 2610318N02Rik, Bmal1, Raver1, Myh9, Gm20939, Mis18bp1, Dclre1c, Coq8a, Tmem160, Mphosph8, Ngdn, Stard4, Gm12258, Terf1, Mvd, Zbtb3, Rab40c, Sarnp, Ormdl2, Aars1, Usp42,
H2-L, H2-D1, Cish, Hbp1, Dhcr24, Camta1, Trim12c, AI987944, Pan2, Atg2a, Cep131, Habp4, Zfp574, Kyat3, Zfyve21, Xrcc3, Kbtbd8, Coro7, Depdc1a, Osbp, H3c15, H3c14, Nap1l4, Ttyh3, Pgk1,
Ccnyl1, Akr1b1, Sap130, Rps6ka2, Mapk7, Sesn3, Ensa, Otulinl, Eif2ak3, Zfand6, Slc1a5, Zranb1, Rab6a, Ift27, Cdc25a, H2-Q4, Zfp367, Whamm, Gnaz, Atp2b1, Araf, Traf7, Wdr89, Usp22, Pnpla7,
Mrpl41, Zfp617, Rwdd2a, Pgm3, Gls, Ints3, Dusp6, Naglu, Ubb, Arf2, Ttf2, Ccna2, Add1, Ubr5, Trappc6a, Bloc1s3, Eif1, Tars1, Snx32, Slc68a2, Cdr2, Rgs9, Ehd4, Pabpn1, Rragc,
Pradc1, Cct7, H3f3b, Prdm10, Adrm1, H3c1, Stmn1, Tbccd1, Dnajb11, B230307C23Rik, Atf4, Pccb, Taf4, Tomm40, Ttll5, Erg28, Wbp11, BC049715, Zfp775, Tubb4b, Pitrm1, Hmgcr, Opa3, Ddit4, Mcm3,
Pip4p1, Cit, Bcl2l1, Zswim4, Gadd45b, Cep20, Stap2, Mpnd, 2010315B03Rik, Tspyl2, Psmd4, Ckap2l, Usp1, Ppp1r35, Ap3d1, Otub2, Zfp825, Spag7, Marchf2, Arl2, Gpx4, Spsb3, Nubp2, Lrrc56, Hras,
Pnpo, Cttnbp2nl, Lyst, H2ac18, Crebrf, Wfs1, Zfp1007, Ints11, Cptp, Vcp, Exoc4, Rfx1, Ccdc61, Hsd17b7, St8sia4, Qars1, Mrps14, Gm5141, 2200002J24Rik, Dnpep, Nrxn2, Prkcsh, Odad3, Tle4, Tcam1,
Pim3, Rfwd3, Usf3, Coa3, Cntd1, Maml1, Ltn1, Edf1, Per3, Avpi1, Zfp513, Arl13b, Gna12, Aspscr1, Pja2, Psma5, Nsdhl, Cetn2, Ccnf, Phc2, Ppm1k, Kdm4b, Tbcb, Polr2i, Adipor1,
9430038I01Rik, Dpf1, Pcna, Shc1, Cks1b, Phkg2, Top2a, Mrpl28, Nans, Pxmp4, Stk11, Eno1, Casp8ap2, Nlk, H2ac25, Pcgf1, Gtf3c6, Zfp810, Tle6, Slc25a35, Lysmd4, Elavl1, Camkk1, Mrtfa, Pi4k2a,
Btn2a2, Zdhhc13, Zbtb18, Nudt18, Slc26a6, Calu, Msh2, Sdf4, B3galt6, Rab5b, Pycr1, Cdc25c, Nfyc, Cirbp, Irf8, Midn, Ftl1, Dhcr7, Rab4b, Son, Gart, Pank2, Zmym2, Cat, Zfp1001,
Trmt6, Mcm8, Slc26a2, Arfgap2, Kif20a, Brd8, Zfp868, Fanca, Hp1bp3, Alkbh7, Rabl3, Gtf2e1, Ubp1, Isoc2b, Gm10033, Hint2, Rogdi, Tysnd1, Hmgb2, Atf2, Pdhb, Nfe2l1, Prkdc, Mcm4, Ccnj,
Elof1, Srebf2, Lmnb1, Immp1l, Elp4, Atp5f1e, Psat1, Gins1, Hapstr1, Incenp, Cebpg, Bfar, Nmt1, Sp2, Drosha, 6030458C11Rik, Asf1b, Cep164, Wrap73, Fmnl3, Prpf8, Hdac4, Insig1, Pigyl, Cyld,
Tusc2, Cyb5b, Gpr108, Troap, Cstf1, Aurka, Ska2, Prr11, Ccdc102a, Tcp1, Mrpl18, Pcyox1l, Dnajb5, Ece1, Tmtc4, Manf, Dhrs7b, Rab8a, Trim26, Zbtb5, Peds1, Ckap5, Mcm10, Baiap2, 1810009A15Rik,
Srgap2, Fam72a, Fam185a, Ccdc146, Ncdn, AU040320, Alkbh6, Pgrmc2, Lman2, Gid4, Zfp958, Zfp386, Yju2, Tspan31, Siva1, Zfp935, Flad1, Rspry1, Psme3ip1, Mroh1, Fam76b, Cep57, Grk6, Slc2a6, Zfp934,
Rbm15, Fnbp4, Cyth2, Strbp, Pcnx3, Map3k11, Kifbp, Mtfr1, Trim24, Spring1, Rnft2, Nek2, Lss, Rbm4b, Coq7, Uvrag, Ankzf1, H2ac19, Uap1, Hspa2, Foxo3, Fzd2, Ankrd11, Tmem143, Syngr4,
Tfdp2, Glce, Sqle, Mlh1, Miip, Fv1, Epm2aip1, Ecsit, Pdxp, Sec22a, Mthfd2, Slc43a2, Abcb8, Atp6ap2, AW146154, Rpusd1, Chtf18, Armc1, Saxo6, H3c2, Odf2l, Brpf3, H2-K1, Btg3, Snrnp25,
Plpp1, Cmip, Ube2t, Tmem217, Tbc1d22b, Msh5, Rps2, Fbxo8, Cep44, Pak4, Lca5, Six1, Cep41, Dusp8, Cenpf, Rfx5, Zfp959, Nudcd2, Hmmr, Slc46a3, Gfpt1, Hmbs, Top2b, Cdv3, Zdhhc24,
Actn3, Rbm4, Cyb5a, Cry1, Cs, Abhd8, Ivns1abp, Etv4, Ndufa2, Ik, Pals1, Anxa6, Yju2b, Nrdc, Grpel1, Nuak2, H2-M3, Evi5l, Thada, Kctd2, Atp5pd, Ankhd1, Rnf5, Slf2, Cic,
H2az1, Zfp809, Mapre1, Kctd7, Faap24, Slc25a42, Khdc4, Kpnb1, Pcnt, Fam204a, Nxt1, Aen, Cfap36, Rab5c, Poc5, Mlycd, Stx5a, Tex54, Cdkl4, BC031181, Kansl1, Pold4, Zfp871, Slc25a37, Oxr1,
Mark3, Rmnd5a, Rps6ka5, Zfp808, Kat7, Gsk3b, Creb3l2, Abtb2, Ubxn11, Pwwp2a, Zfp345, Tmx2, Med19, Tarbp2, Map3k12, Phf6, Six5, Yif1a, Hyls1, Chac1, Runx1, Trappc11, Rwdd4a, Rpain
